Braddock-Carey Syndrome 2
Homo sapiens, Rat Genome Database disease ontology annotations

Characterized by congenital thrombocytopenia, microcephaly, and facial dysmorphisms including Pierre-Robin sequence. Caused by homozygous mutation in the KIF15 gene on chromosome 3p21.

Identifier: DOID:9000152
Synonyms: BRDCS2
Parent terms: is a Braddock Carey Syndrome
Evidence codes: IAGP association of genotype and phenotype

Genes annotated directly (1):
- KIF15 (kinesin family member 15): IAGP from ClinVar; IAGP from OMIM; IAGP from ClinVar PMID:25741868
